GO term: positive regulation of fibrinolysis
Species: Xenopus tropicalis
Database: Gene Ontology annotations
Description: Any process that activates, maintains or increases the frequency, rate or extent of fibrinolysis, an ongoing process that solubilizes fibrin, resulting in the removal of small blood clots.
Identifier: GO:0051919
Synonyms: up regulation of fibrinolysis; up-regulation of fibrinolysis; upregulation of fibrinolysis
Parent terms: is a negative regulation of blood coagulation; is a positive regulation of biological process; is a regulation of fibrinolysis
Regulates: positively regulates fibrinolysis
Aspect: biological process
Evidence codes: IBA biological aspect of ancestor

Genes annotated directly (1):
- klkb1 (kallikrein B1): involved in, IBA
